GO term: membrane (part 2 of 2)
Species: Bos taurus
Database: Gene Ontology annotations
Description: A lipid bilayer along with all the proteins and protein complexes embedded in it and attached to it.
Identifier: GO:0016020
Parent terms: is a cellular anatomical structure
Child terms with annotated genes: annulate lamellae (3); plasma membrane (4828); clathrin-coated pit (48); outer membrane (177); extrinsic component of membrane (94); organelle membrane (2759); phagophore assembly site membrane (15); nuclear outer membrane-endoplasmic reticulum membrane network (883); coated membrane (81); side of membrane (376); plasma membrane region (926); membrane protein complex (1035); membrane microdomain (182)
Aspect: cellular component
Further genes annotated only to more specific terms: 3285
Evidence codes: EXP inferred from experiment; IBA biological aspect of ancestor; IC inferred by curator; IDA direct assay; IEA electronic annotation; ISA sequence alignment; ISS sequence or structural similarity; NAS non-traceable author statement; TAS traceable author statement

Genes annotated directly: located in, IEA, continued:
NTSR1, NTSR2, NUCB2, NUS1, OCA2, OCLN, OCSTAMP, ODF4, ODR4, OGFOD3, OGFR, OGFRL1, OPN1LW, OPN1SW, OPN4, OPN5, OPRD1, OPRL1, OPRM1, OR10A3F, OR10A3G, OR10A3I, OR10A4, OR10A5, OR10A5G,
OR10A5L, OR10A6, OR10A7, OR10AB2, OR10AB6, OR10AG1, OR10AG63, OR10AG64, OR10AG65, OR10AG75, OR10AG83, OR10AH1, OR10AI1, OR10AK15, OR10AK7, OR10AL40, OR10AL41, OR10AL42, OR10AL43, OR10C1, OR10D1M, OR10D3, OR10D4, OR10D5, OR10D5C,
OR10G1, OR10G1C, OR10G3, OR10G6, OR10G9E, OR10G9G, OR10H1, OR10H1G, OR10H1I, OR10H2B, OR10H4, OR10H4H, OR10H4I, OR10H4N, OR10H4T, OR10J5, OR10P1, OR10P25, OR10R3, OR10R3E, OR10S1, OR10T1, OR10T2, OR10U1, OR10V1,
OR10W4, OR10X1, OR10X1C, OR10X1D, OR10Z1, OR11A1, OR11A12, OR11G2, OR11G29, OR11G2B, OR11G2C, OR11G7, OR11G9, OR11H12, OR11H12B, OR11H4, OR11H6, OR11H7, OR11J13, OR11J4, OR11J6, OR11L1, OR12D18, OR12D2, OR12D20,
OR12D21, OR12D23, OR12D2E, OR12D2F, OR12D3, OR12K5, OR13A1, OR13C1, OR13C11, OR13C2, OR13C2C, OR13C2D, OR13C2E, OR13C3, OR13C7, OR13C7B, OR13C7C, OR13C7J, OR13C7L, OR13C8, OR13D2, OR13D2C, OR13E1, OR13E10, OR13E12,
OR13F1, OR13F1B, OR13H1, OR13J1B, OR13J1C, OR13L12, OR13P11, OR13P16B, OR13P2, OR13P8, OR14J1, OR14J12, OR14P2, OR1A1, OR1A1C, OR1A1D, OR1AB2, OR1AE1, OR1AF1, OR1AF3, OR1AH3, OR1AH6, OR1AK3, OR1B1, OR1D3,
OR1D3B, OR1E1F, OR1E1H, OR1E2, OR1E2B, OR1F1, OR1F1C, OR1F1E, OR1G4, OR1I1, OR1I3, OR1I4, OR1J26, OR1J31, OR1J32, OR1J33, OR1J4, OR1J4B, OR1J4C, OR1J4D, OR1J4E, OR1J4F, OR1J6, OR1L1, OR1L13,
OR1L19, OR1L20, OR1L21, OR1L22, OR1L4, OR1L6C, OR1L8, OR1L8C, OR1L8D, OR1L8E, OR1L8F, OR1L8H, OR1M1, OR1N1, OR1N2, OR1O9, OR1P1, OR1Q1, OR1S7, OR1S8, OR2A12, OR2A13, OR2A14, OR2A61, OR2A62,
OR2A65, OR2A66, OR2A67, OR2A69, OR2A7, OR2A70, OR2AD1, OR2AE1, OR2AG1, OR2AG1E, OR2AG1G, OR2AG2, OR2AH1, OR2AJ9, OR2AK3, OR2AT2, OR2AT2B, OR2AT2C, OR2AV1, OR2AV10, OR2AV11, OR2AV13, OR2AV14, OR2AV2, OR2AZ1,
OR2AZ3, OR2AZ3B, OR2B11, OR2B2, OR2B28, OR2B2D, OR2B3, OR2B37, OR2B3B, OR2B4, OR2B6, OR2B7, OR2B7B, OR2B7C, OR2B8K, OR2B8M, OR2BB11, OR2BB12, OR2C1, OR2C3, OR2C3B, OR2D2, OR2D3, OR2D37, OR2D3G,
OR2D4, OR2F2, OR2F2B, OR2G1, OR2G27, OR2G28, OR2G3, OR2G6, OR2G7B, OR2H1, OR2H10, OR2H18, OR2H19, OR2H1D, OR2H20, OR2J1, OR2J3, OR2J3B, OR2J3D, OR2K2, OR2L13, OR2L2, OR2L2B, OR2L2C, OR2L3,
OR2L3C, OR2M10, OR2M16, OR2M4, OR2N1, OR2N1O, OR2O2, OR2P2, OR2R3, OR2T1, OR2T11, OR2T13, OR2T16, OR2T2, OR2T22, OR2T26, OR2T27, OR2T29, OR2T3, OR2T3B, OR2T3C, OR2T4, OR2T54, OR2T55, OR2T6,
OR2T60, OR2T61, OR2T62, OR2T63, OR2U5, OR2V1, OR2V2, OR2V2D, OR2W1, OR2W2, OR2W3, OR2W3D, OR2W4, OR2W53, OR2W6, OR2Y1, OR2Z1, OR2Z11, OR2Z2, OR3A1, OR3A10, OR3A2, OR3A2B, OR3A2C, OR3A4,
OR4A2, OR4A2B, OR4A2C, OR4A2H, OR4A2I, OR4A47AA, OR4A47AC, OR4A47R, OR4A47V, OR4B1H, OR4C1, OR4C10, OR4C10G, OR4C146, OR4C160, OR4C174, OR4C175, OR4C178, OR4C180, OR4C185, OR4C188, OR4C1E, OR4C1F, OR4C1I, OR4C1J,
OR4C1L, OR4C1N, OR4C27, OR4C3, OR4D1, OR4D11, OR4D11B, OR4D1B, OR4D2, OR4D2B, OR4D2D, OR4D2E, OR4D2F, OR4D2G, OR4D31, OR4D32, OR4D5, OR4D6, OR4D9, OR4D9D, OR4F1, OR4F13, OR4F14, OR4F14G, OR4F14H,
OR4F14I, OR4F14J, OR4F15, OR4F1C, OR4F1D, OR4F58B, OR4F67B, OR4F70, OR4F71, OR4F72, OR4F73, OR4G10, OR4G18, OR4G2, OR4G21, OR4G8, OR4G9, OR4H12, OR4K1, OR4K13, OR4K15, OR4K16P, OR4K2, OR4K3, OR4K35,
OR4K36, OR4K5, OR4K54, OR4K55B, OR4K6, OR4L1, OR4L16, OR4L17, OR4L18, OR4L19, OR4M1, OR4N2, OR4N2C, OR4N4, OR4N5, OR4P7, OR4Q2, OR4Q3, OR4S1, OR4X2, OR4X5, OR51A24, OR51A3, OR51A4, OR51A42,
OR51A42B, OR51A49, OR51A5, OR51A57, OR51A7, OR51A8, OR51A8B, OR51AB4, OR51AC4, OR51AG1, OR51D1, OR51E1, OR51E2, OR51F1, OR51F16, OR51F1B, OR51F2, OR51F23, OR51F23D, OR51F4, OR51F5, OR51F5B, OR51F5C, OR51G2, OR51G4,
OR51H1, OR51H5, OR51H8, OR51K2, OR51K7, OR51L15, OR51L16, OR51L1B, OR51L1C, OR51L22, OR51L4, OR51M1, OR51P1, OR51P1B, OR51Q1, OR51R1, OR51S1, OR51S1B, OR51T1, OR51V1, OR51V1B, OR51V1D, OR51V21, OR51V22, OR52A1,
OR52A1C, OR52A1E, OR52A1F, OR52A1G, OR52A1H, OR52A24, OR52A5, OR52AB10, OR52AB2, OR52AB4, OR52AB9, OR52AC1, OR52AD1, OR52AE11, OR52AE12, OR52B2, OR52B3, OR52B4, OR52B4K, OR52B4L, OR52D1, OR52D1D, OR52D3, OR52E1, OR52E15,
OR52E18, OR52E1B, OR52E2, OR52E3, OR52E4, OR52E58, OR52E8, OR52H1, OR52H9, OR52I1, OR52I11, OR52I1B, OR52J1, OR52J3, OR52J3D, OR52L1, OR52L2, OR52N1, OR52N1C, OR52N2, OR52N2G, OR52N2H, OR52N4, OR52N4H, OR52N4I,
OR52N5, OR52N5B, OR52R1E, OR52S20, OR52S23, OR52S24, OR52S24B, OR52S27, OR52S6, OR52U1, OR52U1D, OR52W1, OR52Z1, OR52Z12, OR52Z17, OR52Z19, OR56A1, OR56A3, OR56A3G, OR56A3H, OR56A4E, OR56A9, OR56B2C, OR56B2E, OR56B42,
OR56B42B, OR5A1, OR5AC26, OR5AC31, OR5AE3, OR5AE4, OR5AK29, OR5AK30, OR5AK31, OR5AK6, OR5AK7, OR5AL2, OR5AR1, OR5AS1, OR5AU1, OR5AZ2, OR5B12, OR5B12C, OR5B140, OR5B141, OR5B143, OR5B144, OR5B145, OR5B146, OR5B150,
OR5B2, OR5B24, OR5BJ2, OR5C1, OR5D14, OR5D18, OR5D18K, OR5D65, OR5D77, OR5D79, OR5E1, OR5F2, OR5F2B, OR5F2C, OR5G34, OR5H13, OR5H28, OR5H29, OR5H30, OR5H33, OR5H36, OR5I1, OR5K1, OR5K19, OR5K20,
OR5K21, OR5K22, OR5K8, OR5L1C, OR5L20, OR5M10, OR5M10C, OR5M11, OR5M13D, OR5M3, OR5M5, OR5M9, OR5O1, OR5P1, OR5P1C, OR5P1D, OR5P1G, OR5P3, OR5P4, OR5P6, OR5P76B, OR5P86, OR5T1, OR5T1B, OR5T2,
OR5V1, OR5V1C, OR5V2, OR5W1, OR5W2, OR5W26, OR5W27, OR5W2B, OR5W2C, OR5W2D, OR5W39, OR6A2, OR6AA1, OR6B17, OR6B18, OR6B2, OR6B3, OR6C1, OR6C17, OR6C1N, OR6C1Q, OR6C1R, OR6C1S, OR6C2, OR6C202,
OR6C22, OR6C264, OR6C266, OR6C267, OR6C269, OR6C277, OR6C280, OR6C282, OR6C288, OR6C2F, OR6C3, OR6C304, OR6C33, OR6C35, OR6C38, OR6C4, OR6C4C, OR6C5, OR6C5H, OR6C63, OR6C69G, OR6C74, OR6C74C, OR6C74D, OR6C75,
OR6C76, OR6C7F, OR6C7G, OR6C8, OR6D16, OR6E1, OR6E1C, OR6E1D, OR6F1, OR6K2, OR6M2, OR6M2C, OR6M7, OR6N1, OR6P1, OR6Q1, OR6S1, OR6V1, OR6Y1, OR6Z3, OR6Z9, OR7A10, OR7A100, OR7A103, OR7A105,
OR7A107, OR7A10B, OR7A110, OR7A114, OR7A115, OR7A117, OR7A118, OR7A119, OR7A121, OR7A129, OR7A153, OR7A65, OR7A78, OR7A79, OR7A80, OR7A82, OR7A83, OR7A85, OR7A87, OR7A88, OR7A89, OR7A90, OR7A91, OR7A92, OR7A96,
OR7A97, OR7A99, OR7C19, OR7C2, OR7C71, OR7D2, OR7E182, OR7E188, OR7E199, OR7E200, OR7E201, OR7E203, OR7G44, OR7G45, OR7G46, OR7G47, OR7G48, OR7G49, OR7G50, OR7G51, OR7G7, OR7G8, OR7H3, OR8A1, OR8A1C,
OR8A1D, OR8A1E, OR8A1F, OR8A1G, OR8AR1, OR8B1, OR8B12, OR8B1AE, OR8B1AH, OR8B1AI, OR8B1AJ, OR8B1AK, OR8B1AN, OR8B1AU, OR8B1Q, OR8B1R, OR8B1S, OR8B1T, OR8B1U, OR8B3, OR8B4, OR8B60, OR8B69, OR8B72, OR8B8,
OR8B9, OR8B9C, OR8C26, OR8C26B, OR8C7, OR8D2, OR8D4, OR8D6, OR8G3, OR8G3B, OR8G3C, OR8G3D, OR8G3E, OR8G3F, OR8G3M, OR8G47, OR8G5, OR8G5B, OR8H13, OR8H14, OR8H15, OR8I2, OR8J15, OR8J16, OR8J17,
OR8J19, OR8J2E, OR8J3, OR8J3F, OR8K1, OR8K1B, OR8K3B, OR8K5, OR8K56, OR8K60, OR8K61, OR8K63, OR8K64, OR8S1, OR8S10, OR8S15, OR8S2, OR8S24, OR8S25, OR8S26, OR8S27, OR8S8, OR8U3, OR8U9, OR9A15,
OR9A16, OR9A17, OR9A18, OR9A2, OR9A4, OR9A7, OR9E2, OR9G1, OR9G3, OR9G4, OR9G4D, OR9I17, OR9I2, OR9K1, OR9K15, OR9K1B, OR9K2, OR9K2F, OR9K2H, OR9K2I, OR9K2J, OR9M1, OR9M1D, OR9M6, OR9Q6,
OR9R3, OR9S15, OR9S23B, OR9S3, OR9S30, OR9S33, OR9S36, OR9S36B, OR9S37, OR9S39, OR9S40, OR9S41, OR9S42, OR9S43, OR9S43B, ORAI1, ORMDL1, ORMDL2, ORMDL3, OSBP, OSBP2, OSMR, OSTC, OTOF, OTOP1,
OTOP2, OTOP3, OXA1L, OXGR1, OXTR, P13752, P13753, P2RX1, P2RX2, P2RX3, P2RX4, P2RX6, P2RX7, P2RY1, P2RY10, P2RY11, P2RY12, P2RY13, P2RY14, P2RY2, P2RY4, P2RY6, PACSIN1, PALM, PALM2AKAP2,
PALM3, PALMD, PALS2, PAM, PANX1, PANX2, PANX3, PAQR3, PAQR4, PAQR5, PAQR6, PAQR7, PAQR8, PAQR9, PARL, PCDH1, PCDH10, PCDH12, PCDH15, PCDH17, PCDH18, PCDH19, PCDH20, PCDH7, PCDH8,
PCDH9, PCDHA13, PCDHB1, PCDHB11, PCDHGC3, PCNX1, PCNX2, PCNX3, PCNX4, PDCD1, PDE3A, PDE3B, PDE6A, PDE6C, PDGFA, PDGFB, PDGFC, PDGFD, PDGFRA, PDGFRB, PDZK1, PECAM1, PERP, PET100, PEX13,
PEX5, PEX5L, PGAP6, PGF, PHB1, PHB2, PHLDA2, PHLDA3, PHLPP1, PHLPP2, PHTF2, PI4K2B, PICALM, PIEZO1, PIEZO2, PIGC, PIGG, PIGH, PIGM, PIGN, PIGP, PIGQ, PIGU, PIGW, PIK3C2G,
PIK3R1, PIK3R4, PIK3R6, PILRA, PIP5KL1, PIR, PIRT, PKD1, PKD2L2, PKDREJ, PKHD1L1, PKN2, PLA2G15, PLA2G4B, PLA2G4D, PLA2G4E, PLA2G4F, PLCD3, PLCH1, PLEK2, PLEKHA2, PLEKHA3, PLEKHB1, PLEKHB2, PLEKHO1,
PLET1, PLLP, PLP1, PLP2, PLPP1, PLPPR2, PLPPR3, PLXDC1, PLXNA1, PLXNC1, PMP22, PNPLA3, PNPLA6, PNPLA7, PODXL, PODXL2, POFUT1, POFUT3, POFUT4, POMT1, POMT2, PON2, POPDC1, POPDC2, POPDC3,
PPM1G, PPM1L, PPP1R14B, PPP1R14C, PPP1R14D, PPP1R15A, PPP1R3A, PPP1R3F, PPP2R2B, PRKCB, PRKCD, PRKCE, PRKD1, PRKD2, PRKD3, PRLHR, PRLR, PRND, PRNP, PROCR, PROKR1, PROKR2, PROM1, PROM2, PRRG1,
PRRT1, PRRT2, PRRT3, PRRT4, PRSS12, PRSS21, PRTG, PSEN2, PTCH1, PTCH2, PTCHD1, PTCHD4, PTCRA, PTDSS2, PTGDR, PTGDR2, PTGER1, PTGER2, PTGER3, PTGER4, PTGFR, PTGIR, PTH1R, PTH2R, PTK6,
PTK7, PTPN3, PTPRB, PTPRCAP, PTPRD, PTPRF, PTPRG, PTPRK, PTPRM, PTPRO, PTPRT, PTPRU, PTPRV, PVR, PXMP2, QRFPR, RAB30, RAB38, RAB40B, RAB40C, RAB42, RAB6A, RAC2, RAET1G, RALA,
RALB, RALBP1, RAMP2, RAMP3, RAP1A, RAP2A, RAP2B, RAP2C, RAPGEF3, RAPGEF4, RAPSN, RC3H2, RDH10, RDH8, REEP1, REEP2, REEP5, RER1, RET, RETREG2, RFNG, RFT1, RGR, RGS17, RGS19,
RGS20, RGS6, RGS9, RGS9BP, RHBDD1, RHBDD2, RHBDD3, RHBDF1, RHBDF2, RHBDL1, RHBDL2, RHBDL3, RHBG, RHCG, RHEB, RHEBL1, RHOB, RIC1, RILPL1, RILPL2, RIMS1, RIMS2, RIMS3, RIMS4, RIPOR1,
RIT1, RMDN2, RNASEK, RNF121, RNF122, RNF128, RNF130, RNF141, RNF144A, RNF145, RNF148, RNF150, RNF175, RNF19A, RNF19B, RNF215, RNF217, RNFT2, ROBO1, ROBO2, ROBO3, ROBO4, ROM1, ROR1, ROR2,
ROS1, RPL7A, RPN1, RPN2, RPRM, RPRML, RPS6KC1, RRAS, RRAS2, RRH, RTL1, RTN2, RTN4, RTP1, RTP2, RTP3, RUSF1, RXFP1, RXFP2, RXFP3, RYK, RYR1, RYR2, RYR3, S1PR1,
S1PR2, S1PR3, S1PR4, S1PR5, SAMD8, SC5D, SCAMP1, SCAMP2, SCAMP3, SCAMP4, SCAMP5, SCARA5, SCARB1, SCARB2, SCARF2, SCIMP, SCN10A, SCN11A, SCN1A, SCN2A, SCN2B, SCN4A, SCN4B, SCN5A, SCN7A,
SCN8A, SCN9A, SCNN1A, SCNN1B, SCNN1D, SCNN1G, SCRIB, SCTR, SDC1, SDC2, SDC3, SDC4, SDHA, SDHC, SDHD, SDR42E1, SEC11A, SEC11C, SEC22B, SEC61A1, SEC61A2, SEC61G, SEC62, SEC63, SEL1L3,
SELE, SELENOI, SELENOK, SELP, SEMA4B, SEMA4D, SEMA4F, SEMA5A, SEMA5B, SFT2D1, SFT2D2, SFT2D3, SFXN1, SFXN2, SFXN3, SFXN4, SFXN5, SGCA, SGCB, SGCD, SGCE, SGCG, SGCZ, SGMS2, SH2B1,
SH2B2, SH3GL3, SHANK1, SHH, SHISA3, SHISA4, SHISA6, SHISA7, SHISA8, SHISAL1, SHISAL2A, SHISAL2B, SIDT1, SIDT2, SIGIRR, SIGLEC10, SIGLEC11, SIGLEC5, SIGLECL1, SIRPA, SIRPB1, SIRT3, SKINT1, SLAMF1, SLAMF6,
SLAMF7, SLAMF8, SLAMF9, SLC10A1, SLC10A2, SLC10A3, SLC10A4, SLC10A5, SLC10A6, SLC10A7, SLC11A1, SLC11A2, SLC12A1, SLC12A2, SLC12A3, SLC12A4, SLC12A5, SLC12A6, SLC12A7, SLC12A8, SLC12A9, SLC13A1, SLC13A2, SLC13A3, SLC13A4,
SLC13A5, SLC14A1, SLC14A2, SLC15A1, SLC15A2, SLC15A3, SLC16A1, SLC16A14, SLC16A3, SLC16A5, SLC16A6, SLC16A7, SLC16A8, SLC17A7, SLC17A9, SLC19A1, SLC19A2, SLC19A3, SLC1A1, SLC1A2, SLC1A3, SLC1A4, SLC1A6, SLC1A7, SLC20A1,
SLC20A2, SLC22A1, SLC22A10, SLC22A11, SLC22A12, SLC22A14, SLC22A15, SLC22A16, SLC22A17, SLC22A2, SLC22A20, SLC22A23, SLC22A3, SLC22A31, SLC22A4, SLC22A5, SLC22A6, SLC22A7, SLC22A8, SLC23A1, SLC23A2, SLC23A3, SLC24A1, SLC24A2, SLC24A3,
SLC24A4, SLC24A5, SLC25A1, SLC25A10, SLC25A11, SLC25A12, SLC25A13, SLC25A14, SLC25A15, SLC25A16, SLC25A17, SLC25A20, SLC25A23, SLC25A24, SLC25A27, SLC25A28, SLC25A3, SLC25A30, SLC25A32, SLC25A36, SLC25A38, SLC25A42, SLC25A43, SLC25A44, SLC25A45,
SLC25A46, SLC25A47, SLC25A48, SLC25A51, SLC25A53, SLC26A1, SLC26A10, SLC26A2, SLC26A3, SLC26A4, SLC26A5, SLC26A6, SLC26A7, SLC26A9, SLC27A1, SLC27A4, SLC28A1, SLC28A2, SLC28A3, SLC29A1, SLC29A2, SLC29A3, SLC29A4, SLC2A1, SLC2A11,
SLC2A13, SLC2A2, SLC2A4, SLC2A5, SLC2A9, SLC30A2, SLC30A3, SLC30A4, SLC30A5, SLC30A6, SLC30A7, SLC30A8, SLC30A9, SLC31A1, SLC31A2, SLC32A1, SLC33A1, SLC33A2, SLC34A1, SLC34A3, SLC35A1, SLC35A2, SLC35A3, SLC35A4, SLC35A5,
SLC35B3, SLC35D2, SLC35D3, SLC35D4, SLC35E1, SLC35E2, SLC35E3, SLC35E4, SLC35F1, SLC35F2, SLC35F3, SLC35F4, SLC35F5, SLC35F6, SLC35G1, SLC35G2, SLC35G6, SLC35H1, SLC36A1, SLC36A2, SLC36A3, SLC36A4, SLC37A1, SLC37A2, SLC37A3,
SLC37A4, SLC38A1, SLC38A12, SLC38A3, SLC38A4, SLC39A1, SLC39A10, SLC39A11, SLC39A13, SLC39A14, SLC39A2, SLC39A3, SLC39A4, SLC39A5, SLC39A6, SLC39A7, SLC39A8, SLC39A9, SLC3A1, SLC40A1, SLC41A1, SLC41A2, SLC41A3, SLC43A3, SLC44A1,
SLC45A1, SLC46A1, SLC46A2, SLC47A1, SLC49A3, SLC4A1, SLC4A10, SLC4A11, SLC4A2, SLC4A3, SLC4A4, SLC4A5, SLC4A7, SLC4A8, SLC4A9, SLC50A1, SLC5A1, SLC5A10, SLC5A12, SLC5A2, SLC5A3, SLC5A4, SLC5A5, SLC5A6, SLC5A7,
SLC5A8, SLC5A9, SLC60A1, SLC60A2, SLC61A1, SLC66A2, SLC66A3, SLC6A1, SLC6A11, SLC6A12, SLC6A13, SLC6A14, SLC6A16, SLC6A19, SLC6A2, SLC6A20, SLC6A3, SLC6A4, SLC6A5, SLC6A6, SLC6A7, SLC6A8, SLC6A9, SLC71A1, SLC71A2,
SLC75A1, SLC7A1, SLC7A10, SLC7A11, SLC7A14, SLC7A2, SLC7A3, SLC7A4, SLC7A5, SLC7A6, SLC7A7, SLC7A8, SLC7A9, SLC8A1, SLC8A2, SLC8A3, SLC8B1, SLC9A1, SLC9A2, SLC9A3, SLC9A4, SLC9A5, SLC9A6, SLC9A7, SLC9A8,
SLC9A9, SLC9B1, SLC9B2, SLC9C1, SLC9D1, SLCO1A2, SLCO1B2, SLCO1C1, SLCO2A1, SLCO2B1, SLCO3A1, SLCO4A1, SLCO4C1, SLCO5A1, SLCO6A1, SLITRK1, SLITRK2, SLITRK3, SLITRK4, SLITRK5, SLITRK6, SLMAP, SLN, SMCO2, SMCO4,
SMIM11, SMIM12, SMIM18, SMIM19, SMIM20, SMIM24, SMIM5, SMIM7, SMIM8, SMO, SMPD2, SMPD4, SNAP91, SNF8, SNPH, SNX1, SNX2, SOAT1, SOAT2, SORCS1, SORCS3, SORL1, SORT1, SPA17, SPAST,
SPATA31F3, SPATA9, SPCS1, SPCS2, SPCS3, SPEM1, SPEM2, SPG7, SPHK2, SPPL2A, SPPL2B, SPPL2C, SPPL3, SPRED1, SPRED2, SPRED3, SPRN, SPRY1, SPRY2, SPRY3, SPRY4, SPTA1, SPTBN1, SPTBN4, SQLE,
SRC, SRD5A1, SRD5A2, SRD5A3, SREBF1, SREBF2, SRI, SRPRA, SSC4D, SSC5D, SSPN, SSR2, SSR3, SSR4, SSTR1, SSTR2, SSTR3, SSTR5, ST14, ST7, ST7L, STAB1, STARD3NL, STEAP1, STEAP4,
STK11, STK24, STK26, STOM, STOML1, STOML2, STOML3, STON1, STON2, STRN, STRN3, STT3A, STT3B, STUM, STX10, STX11, STX12, STX16, STX17, STX18, STX19, STX1A, STX1B, STX2, STX3,
STX4, STX5, STX6, STX7, STX8, STXBP1, STXBP2, STXBP6, STYK1, SUCNR1, SUCO, SUN3, SURF1, SURF4, SUSD1, SUSD2, SUSD4, SUSD6, SV2A, SV2B, SV2C, SVEP1, SVOP, SYBU, SYNDIG1,
SYNE2, SYNE3, SYNE4, SYNGAP1, SYNGR1, SYNGR2, SYNGR3, SYNGR4, SYNM, SYNPR, SYP, SYPL1, SYPL2, SYT1, SYT10, SYT11, SYT15B, SYT17, SYT2, SYT3, SYT4, SYT5, SYT6, SYT7, SYT9,
SYTL4, SYTL5, TAAR1, TAAR2, TAAR3, TAAR5, TAAR6, TAAR8, TAAR9, TACR1, TACR2, TACR3, TACSTD2, TAP1, TAP2, TAPBP, TAPT1, TARP, TAS1R1, TAS1R2, TAS1R3, TAS2R38, TBC1D13, TBC1D20, TBXA2R,
TCAF1, TCAF2, TCAM1, TCAP, TCTA, TCTN1, TECPR1, TECRL, TEDDM1, TELO2, TENM1, TENM2, TENM3, TENM4, TESC, TEX261, TEX28, TEX29, TFCP2L1, TFRC, TGFBR2, TGFBR3, TGM1, THSD7B, TIAM2,
TIMD4, TIMM50, TJAP1, TLCD1, TLCD2, TLCD3A, TLCD3B, TLCD4, TLCD5, TLR10, TLR3, TLR4, TLR5, TLR6, TM2D1, TM2D2, TM2D3, TM4SF1, TM4SF19, TM4SF4, TM6SF1, TM6SF2, TM7SF2, TMBIM4, TMBIM6,
TMBIM7, TMC1, TMC2, TMC3, TMC4, TMC5, TMC6, TMC7, TMC8, TMCC1, TMCC2, TMCC3, TMCO1, TMCO2, TMCO4, TMCO5A, TMCO5B, TMED2, TMED3, TMED4, TMED7, TMEFF2, TMEM100, TMEM101, TMEM107,
TMEM114, TMEM115, TMEM116, TMEM120A, TMEM120B, TMEM123, TMEM125, TMEM128, TMEM129, TMEM131, TMEM131L, TMEM132C, TMEM134, TMEM141, TMEM143, TMEM144, TMEM145, TMEM14A, TMEM14C, TMEM151B, TMEM158, TMEM161A, TMEM161B, TMEM163, TMEM164,
TMEM165, TMEM169, TMEM17, TMEM170B, TMEM171, TMEM175, TMEM176A, TMEM176B, TMEM178A, TMEM178B, TMEM179, TMEM179B, TMEM181, TMEM182, TMEM183A, TMEM184A, TMEM185B, TMEM187, TMEM190, TMEM192, TMEM196, TMEM198, TMEM198B, TMEM200A, TMEM200B,
TMEM200C, TMEM202, TMEM205, TMEM215, TMEM216, TMEM218, TMEM225, TMEM225B, TMEM229A, TMEM229B, TMEM230, TMEM231, TMEM233, TMEM234, TMEM237, TMEM243, TMEM247, TMEM248, TMEM253, TMEM254, TMEM255B, TMEM263, TMEM265, TMEM266, TMEM267,
TMEM270, TMEM276, TMEM278, TMEM33, TMEM35B, TMEM37, TMEM38A, TMEM38B, TMEM41A, TMEM42, TMEM45A, TMEM47, TMEM50A, TMEM54, TMEM63A, TMEM63B, TMEM63C, TMEM79, TMEM80, TMEM87A, TMEM87B, TMEM88, TMEM8B, TMEM9, TMEM91,
TMEM98, TMEM9B, TMOD1, TMPPE, TMPRSS11A, TMPRSS11BNL, TMPRSS11C, TMPRSS11D, TMPRSS11E, TMPRSS11F, TMPRSS11G, TMPRSS13, TMPRSS2, TMPRSS3, TMPRSS4, TMPRSS5, TMTC1, TMTC2, TMTC3, TMTC4, TMUB2, TNF, TNFRSF10D, TNFRSF11A, TNFRSF12A,
TNFRSF19, TNFRSF1B, TNFSF10, TNFSF11, TNFSF12, TNFSF13, TNFSF13B, TNFSF14, TNFSF15, TNFSF18, TNFSF4, TNFSF8, TNFSF9, TNK1, TOM1, TOM1L1, TOM1L2, TOMM22, TOMM40, TOR1A, TOR4A, TP53I11, TPC3, TPCN1, TPCN2,
TPRA1, TRABD2B, TRAM1, TRAM1L1, TRAM2, TRARG1, TRDN, TRHDE, TRHR, TRIL, TRPA1, TRPC1, TRPC2, TRPC3, TRPC4, TRPC5, TRPC6, TRPC7, TRPM1, TRPM2, TRPM3, TRPM4, TRPM5, TRPM6, TRPM7,
TRPM8, TRPV1, TRPV2, TRPV3, TRPV4, TRPV5, TRPV6, TSC2, TSHR, TSNARE1, TSPAN1, TSPAN10, TSPAN11, TSPAN12, TSPAN13, TSPAN14, TSPAN15, TSPAN16, TSPAN17, TSPAN18, TSPAN19, TSPAN2, TSPAN3, TSPAN31, TSPAN32,
TSPAN33, TSPAN4, TSPAN5, TSPAN6, TSPAN7, TSPAN8, TSPAN9, TTYH1, TTYH2, TTYH3, TVP23A, TVP23C, TYK2, UBAC2, UBC, UBIAD1, UBQLN1, UBQLN2, UCP1, UGT2A1, UGT2B10, UGT3A2, ULBP13, ULBP17, ULBP21,
ULBP3, UNC13A, UNC13B, UNC5A, UNC5B, UNC5C, UNC5CL, UNC5D, UNC93A, UQCR10, UQCRB, UQCRC1, UQCRFS1, UQCRH, UST, UTS2R, VAMP1, VAMP2, VAMP3, VAMP4, VAMP5, VAMP7, VAMP8, VANGL1, VANGL2,
VASN, VCAM1, VCL, VEGFA, VEGFB, VEGFC, VIPR1, VIPR2, VLDLR, VPS29, VPS35, VPS36, VPS45, VPS52, VPS53, VRK2, VSIG1, VSIG2, VSIR, VSTM5, VTI1A, VTI1B, WC-7, WC1, WC1-10,
WC1-12, WC1.3, WDFY3, XBP1, XCR1, XG, XK, XKR4, XKR6, XKR7, XKR8, XKRX, XPR1, XYLT1, XYLT2, YAP1, YIPF1, YIPF2, YIPF4, YIPF5, YIPF6, YIPF7, YKT6, YME1L1, YRDC,
ZACN, ZAN, ZDHHC1, ZDHHC14, ZDHHC15, ZDHHC18, ZDHHC2, ZDHHC22, ZDHHC24, ZDHHC3, ZDHHC7, ZMPSTE24

Genes annotated directly: is active in, IBA | located in, IEA (143):
STARD10 OR6K4 TAS2R8 TAS2R4 XKR5 TMEM132E G6PC1 TAS2R7 MAN1B1 SLC44A3 SCARF1 SYNDIG1L TAS2R10 OR10R2 KCNS1 SERINC5 OR10K1B GPR107 PKD2L1 T2R10C OR10K2 C25H16orf89 BOTA-T2R10B PRF1 NIPA1
PKD1L3 TMEM151A TM9SF4 LOC528748 LHFPL1 SLC15A4 TAS2R1 CD101 TM9SF1 OR1K1 OR12D2G KCNG1 KCNB2 TM9SF3 ATP2A3 TMEM132B SLC38A8 OR10K1 AMIGO3 ORAI2 SLC38A10 FADS6 SERINC3 SERINC2 A0A3Q1ML22
GPR108 T2R12 XKR9 SGTA VSTM2B SLC15A5 KCNS2 KCNA6 T2R65A SNN OR4E2 OR10J3 OR6K5 LOC132345923 ABCB9 OR4E1 SLC45A3 SLC67A2 PRRT1B KCNA10 LMBRD2 KCNA2 NIPAL4 OR10J2 PKD2
NEU4 PLPP4 KCNG3 SLC30A1 STBD1 SPNS2 ATP6V0B SLC6A17 TMEM132D LOC782957 FRRS1 SLC2A6 TMEM132A SYNJ1 TM9SF5 TAS2R16 DGKE OR10K1C OR6N2 ORAI3 SLC30A10 NIPAL3 TAS2R42 TM9SF2 TMEM184B
NCEH1 A0A3Q1LRA2 KCNV2 ABCC12 KSR1 KCNA5 SORCS2 TMEM245 SLC47A2 UPK3BL2 TMEM86A SLC2A8 KCNA7 IGSF8 CNTNAP2 SLC2A10 LHFPL7 OR10AA1 LOC516442 VPS51 SERINC4 TAS2R39 NIPA2 GSDME TM4SF5
TM4SF18 LOC101904413 DISP2 OR10AA1C TAS2R60 NIPAL2 OR10J1 F1MLH0 ABCB8 TAS2R46 SERINC1 CLPTM1 OR6K6 TSPO ZNRF1 GOLIM4 ASTN1 MYO7A

Genes annotated directly: is active in, IBA (108):
- A0A3Q1NDB1
- AADACL4 (arylacetamide deacetylase like 4)
- ACTB (actin beta)
- ACTBL2 (actin beta like 2)
- ACTG1 (actin gamma 1)
- ACTL8 (actin like 8)
- AGAP2 (ArfGAP with GTPase domain, ankyrin repeat and PH domain 2)
- AIDA (axin interactor, dorsalization associated)
- AKAP1 (A-kinase anchoring protein 1)
- ALDH3A1 (aldehyde dehydrogenase 3 family member A1)
- AMIGO2 (adhesion molecule with Ig like domain 2)
- ARHGDIA (Rho GDP dissociation inhibitor alpha)
- ARHGDIB (Rho GDP dissociation inhibitor beta)
- ARHGDIG (Rho GDP dissociation inhibitor gamma)
- ARL6IP5 (ADP ribosylation factor like GTPase 6 interacting protein 5)
- ATP6V0C (ATPase H+ transporting V0 subunit c)
- ATP6V1F (ATPase H+ transporting V1 subunit F)
- BAG3 (BAG cochaperone 3)
- BAG5 (BAG cochaperone 5)
- BBS7 (Bardet-Biedl syndrome 7)
- C13H20orf173 (chromosome 13 C20orf173 homolog)
- CERT1 (ceramide transporter 1)
- CLIC1 (chloride intracellular channel 1)
- CLIC4 (chloride intracellular channel 4)
- COMT (catechol-O-methyltransferase)
- CPTP (ceramide-1-phosphate transfer protein)
- CYB5D2 (cytochrome b5 domain containing 2)
- DGKQ (diacylglycerol kinase theta)
- DHRS7B (dehydrogenase/reductase 7B)
- DNM1L (dynamin 1 like)
- ELAPOR2 (endosome-lysosome associated apoptosis and autophagy regulator family member 2)
- EPPK1 (epiplakin 1)
- EVPL (envoplakin)
- FADS2 (fatty acid desaturase 2)
- FADS3 (fatty acid desaturase 3)
- FKBP8 (FKBP prolyl isomerase 8)
- FLVCR1 (FLVCR choline and heme transporter 1)
- FNDC3A (fibronectin type III domain containing 3A)
- G3MZB6
- G6PC2 (glucose-6-phosphatase catalytic subunit 2)
- G6PC3 (glucose-6-phosphatase catalytic subunit 3)
- GLTP (glycolipid transfer protein)
- GLTPD2 (glycolipid transfer protein domain containing 2)
- GOLT1A (golgi transport 1A)
- GOLT1B (golgi transport 1B)
- GOPC (golgi associated PDZ and coiled-coil motif containing)
- HSPA5 (heat shock protein family A (Hsp70) member 5)
- ITPRIP (inositol 1,4,5-trisphosphate receptor interacting protein)
- KCNG4 (potassium voltage-gated channel modifier subfamily G member 4)
- KIAA0319L (KIAA0319 like)
- LOC515697 (apolipoprotein L, 3-like)
- LPCAT3 (lysophosphatidylcholine acyltransferase 3)
- MBOAT1 (membrane bound O-acyltransferase domain containing 1)
- MBOAT7 (membrane bound O-acyltransferase domain containing 7)
- MTCH2 (mitochondrial carrier 2)
- MTM1 (myotubularin 1)
- MTMR12 (myotubularin related protein 12)
- MTMR2 (myotubularin related protein 2)
- MYO5C (myosin VC)
- NBEAL1 (neurobeachin like 1)
- NENF (neudesin neurotrophic factor)
- NEU1 (neuraminidase 1)
- NEU2 (neuraminidase 2)
- NEU3 (neuraminidase 3)
- OAS1X (2',5'-oligoadenylate synthetase 1, 40/46kDa)
- OAS1Y (2',5'-oligoadenylate synthetase 1, 40/46kDa)
- OAS2 (2'-5'-oligoadenylate synthetase 2)
- OASL (2'-5'-oligoadenylate synthetase like)
- OSBPL10 (oxysterol binding protein like 10)
- OSBPL8 (oxysterol binding protein like 8)
- PARP8 (poly(ADP-ribose) polymerase family member 8)
- PCSK1 (proprotein convertase subtilisin/kexin type 1)
- PCSK2 (proprotein convertase subtilisin/kexin type 2)
- PCSK6 (proprotein convertase subtilisin/kexin type 6)
- PFKL (phosphofructokinase, liver type)
- PFKM (phosphofructokinase, muscle)
- PFKP (phosphofructokinase, platelet)
- PGRMC2 (progesterone receptor membrane component 2)
- PI4KB (phosphatidylinositol 4-kinase beta)
- PIK3C3 (phosphatidylinositol 3-kinase catalytic subunit type 3)
- PLEKHA8 (pleckstrin homology domain containing A8)
- PLPP5 (phospholipid phosphatase 5)
- PLPP6 (phospholipid phosphatase 6)
- PLPP7 (phospholipid phosphatase 7 (inactive))
- PPL (periplakin)
- PTGFRN (prostaglandin F2 receptor inhibitor)
- REELD1 (reeler domain containing 1)
- RNF5 (ring finger protein 5)
- SACK1B (scaffolding CK1 anchoring protein B)
- SBF2 (SET binding factor 2)
- SGTB (small glutamine rich tetratricopeptide repeat co-chaperone beta)
- SH3GL1 (SH3 domain containing GRB2 like 1, endophilin A2)
- SH3GLB1 (SH3 domain containing GRB2 like, endophilin B1)
- SH3GLB2 (SH3 domain containing GRB2 like, endophilin B2)
- SLC38A7 (solute carrier family 38 member 7)
- SLC44A2 (solute carrier family 44 member 2)
- SLC45A4 (solute carrier family 45 member 4)
- SPACA4 (sperm acrosome associated 4)
- SPNS1 (SPNS lysolipid transporter 1, lysophospholipid)
- STIMATE (STIM activating enhancer)
- SYNJ2 (synaptojanin 2)
- TMEM127 (transmembrane protein 127)
- TMEM177 (transmembrane protein 177)
- TMEM209 (transmembrane protein 209)
- TMEM39B (transmembrane protein 39B)
- TMEM68 (transmembrane protein 68)
- VMP1 (vacuole membrane protein 1)
- ZMYND19 (zinc finger MYND-type containing 19)

Genes annotated directly: located in, IEA | is active in, IBA (9):
PRAF2, TMEM256, TMEM184C, DNAJC22, TGFBRAP1, KCNV1, SLC38A11, CLPTM1L, SLC2A12

Genes annotated directly: is active in, IEA (8):
CCL2, CXCL8, CXCL11, AKT1, FREY1, ABHD17A, PRICKLE1, CCL5

Genes annotated directly: located in, ISS; IEA (69):
AKIRIN2, ANKRA2, ARF4, ARL1, ARMH4, CHP1, CIB1, CLN5, CTNNB1, CYRIA, CYRIB, DCTN2, DEFB1, ELMO2, EMC4, FAP, FBXL2, GGT6, GGT7, GLMP, GNAO1, GRAP, HCCS, HPCA, LRRC25,
MFGE8, MPP7, NCS1, NDUFAF4, NHERF1, NMT2, PCMTD1, PEX19, PLPP2, PLPP3, PLSCR2, PPM1A, PPM1B, PRKACA, PRKACB, PSENEN, RAB1B, RAB27B, RAB4A, RAB5A, RGP1, RGS16, RGS5, RGS7, RNF112,
RPS8, RUVBL2, SCD, SELENBP1, SERP1, SERP2, SIGMAR1, SLC25A5, SLC44A4, SLC51A, SLC51B, TMEM106C, TMEM108, TMEM258, TMUB1, UBXN6, VDAC2, VDAC3, ZFYVE27

Genes annotated directly: located in, ISS (19):
ABHD12, ALOX15, AP5M1, BORCS5, CDC42, CDK5, CDK5R1, CPNE6, CREB3, DGAT2, EMC10, EMC7, ITGB1, ITGB2, LIPE, MMGT1, POMGNT1, SNAP25, VDAC1

Genes annotated directly: is active in, IBA | located in, IEA; ISS (7):
ATP2A1, DPAGT1, KCNA4, PLN, PTGES, TM4SF20, TMEM86B

Shown not to apply (1):
- CREB3 : located in, ISS
